# ceramide binding

Organism: Schizosaccharomyces pombe
Source: Gene Ontology annotations
Aspect: molecular function
Evidence codes: ISS sequence or structural similarity

Binding to a ceramide, a class of lipids composed of sphingosine linked to a fatty acid. Ceramides are a major component of cell membranes.

Genes annotated directly (1):
- svf1 (ER to Golgi ceramide transport protein, lipocalin superfamily Svf1): enables, ISS

Identifier: GO:0097001
Parent terms: is a sphingolipid binding
